Organism: Homo sapiens
Source: DisGeNET, all sources
Class: Finding

Score 0.1 to 0.3 (6):
SLC11A2, TRNT1, GLRX5, SLC25A38, STEAP3, NHLRC2

Disease: Decreased mean corpuscular volume
UMLS: C0855790
